# hyperlipoproteinemia type V

Organism: Rattus norvegicus
Source: Rat Genome Database disease ontology annotations
Evidence codes: ISO sequence orthology

A severe type of hyperlipidemia, sometimes familial, that is characterized by the elevation of both plasma CHYLOMICRONS and TRIGLYCERIDES contained in VERY-LOW-DENSITY LIPOPROTEINS. Type V hyperlipoproteinemia is often associated with DIABETES MELLITUS and is not caused by reduced LIPOPROTEIN LIPASE activity as in HYPERLIPOPROTEINEMIA TYPE I .

Genes annotated directly (1):
- Apoa5 (apolipoprotein A5): ISO from CTD; ISO from OMIM; ISO from ClinVar PMID:18324930

Identifier: DOID:1171
Synonyms: familial hyperlipoproteinemia type 5; familial hyperlipoproteinemia type V; Fredrickson type V lipaemia; hyperchylomicronemia late onset; Hyperchylomicronemia With Hyperprebetalipoproteinemia, Familial; Hyperlipemia, Combined Fat And Carbohydrate Induced
Parent terms: is a familial hyperlipidemia; is a Hypertriglyceridemia; is a Hyperlipoproteinemias
